Organism: Homo sapiens
Source: Probes & Drugs

Targets (6):
- AMPC: biochemical pActivity 6.5
- CAWG_05553: cellular pActivity 5.54
- L3MBTL1 (L3MBTL histone methyl-lysine binding protein 1): biochemical pActivity 4.4
- LMNA (lamin A/C): biochemical pActivity 5.35
- MAPK1 (mitogen-activated protein kinase 1): biochemical pActivity 4.5
- RORC (RAR related orphan receptor C): biochemical pActivity 4.88

Compound: PD233014
